microRNA set: RING-like zinc finger domain binding (GO:0071535)
Species: Mus musculus
Database: miEAA, GO Annotations indirect mature

microRNAs (9):
mmu-miR-149-5p, mmu-miR-1894-5p, mmu-miR-1983, mmu-miR-200b-3p, mmu-miR-200c-3p, mmu-miR-3473c, mmu-miR-412-3p, mmu-miR-7b-5p, mmu-miR-9-5p
